Set: PMC5945521-oncotarget-09-20323-s002.docx-0-MYCN High And P53 High Downregulated Genes MYCN
Species: Homo sapiens
Database: Enrichr library Rummagene transcription factors
Study: PMC5945521
Set type: gene sets mined from supplementary tables of open-access papers
Resource: https://rummagene.com/

Genes (78):
- WDR53 (WD repeat domain 53)
- DCLRE1A (DNA cross-link repair 1A)
- ZDHHC14 (zDHHC palmitoyltransferase 14)
- DTL (denticleless E3 ubiquitin protein ligase adapter)
- ID4 (inhibitor of DNA binding 4)
- RAD21 (RAD21 cohesin complex component)
- TRIM54 (tripartite motif containing 54)
- CDC20 (cell division cycle 20)
- FKBP5 (FKBP prolyl isomerase 5)
- CDC42EP1 (CDC42 effector protein 1)
- PDE10A (phosphodiesterase 10A)
- SLBP (stem-loop histone mRNA binding protein)
- ADORA1 (adenosine A1 receptor)
- PASK (PAS domain containing serine/threonine kinase)
- ZWINT (ZW10 interacting kinetochore protein)
- SPTBN1 (spectrin beta, non-erythrocytic 1)
- RRM2 (ribonucleotide reductase regulatory subunit M2)
- RUMY1 (regulator of UNG2 and MKLN1 interacting yippee protein 1)
- TFAP2A (transcription factor AP-2 alpha)
- MYH10 (myosin heavy chain 10)
- TCHP (trichoplein keratin filament binding)
- THAP7 (THAP domain containing 7)
- DYNLL2 (dynein light chain LC8-type 2)
- SETSIP (SET like protein)
- DSCC1 (DNA replication and sister chromatid cohesion 1)
- BUB1 (BUB1 mitotic checkpoint serine/threonine kinase)
- CDCA7L (cell division cycle associated 7 like)
- SPIRE2 (spire type actin nucleation factor 2)
- NR2F2 (nuclear receptor subfamily 2 group F member 2)
- VCAM1 (vascular cell adhesion molecule 1)
- EFNB2 (ephrin B2)
- SF3B2 (splicing factor 3b subunit 2)
- ZNF703 (zinc finger protein 703)
- DENND5B (DENN domain containing 5B)
- ARID5A (AT-rich interaction domain 5A)
- CIP2A (cellular inhibitor of PP2A)
- SALL1 (spalt like transcription factor 1)
- NHSL3 (NHS like 3)
- HEY1 (hes related family bHLH transcription factor with YRPW motif 1)
- TTC7A (tetratricopeptide repeat domain 7A)
- SMARCA5 (SNF2 related chromatin remodeling ATPase 5)
- FGD1 (FYVE, RhoGEF and PH domain containing 1)
- DNA2 (DNA replication helicase/nuclease 2)
- IMPA2 (inositol monophosphatase 2)
- HSPA14 (heat shock protein family A (Hsp70) member 14)
- HIP1 (huntingtin interacting protein 1)
- GNAZ (G protein subunit alpha z)
- FOXRED2 (FAD dependent oxidoreductase domain containing 2)
- RUMY2 (RUMY family member 2)
- XRCC3 (X-ray repair cross complementing 3)
- SET (SET nuclear proto-oncogene)
- RFC1 (replication factor C subunit 1)
- NUSAP1 (nucleolar and spindle associated protein 1)
- WT1 (WT1 transcription factor)
- PIP4K2A (phosphatidylinositol-5-phosphate 4-kinase type 2 alpha)
- SIRPB1 (signal regulatory protein beta 1)
- RUMY3 (RUMY family member 3)
- RFC5 (replication factor C subunit 5)
- ANP32E (acidic nuclear phosphoprotein 32 family member E)
- NUF2 (NUF2 component of NDC80 kinetochore complex)
- KRABD5 (KRAB domain containing 5)
- ZNF878 (zinc finger protein 878)
- CDCA5 (cell division cycle associated 5)
- CCDC77 (coiled-coil domain containing 77)
- BRCA2 (BRCA2 DNA repair associated)
- DBNDD2 (dysbindin domain containing 2)
- ZNF136 (zinc finger protein 136)
- SIRPG (signal regulatory protein gamma)
- CENPO (centromere protein O)
- GLCE (glucuronic acid epimerase)
- ARL13B (ARF like GTPase 13B)
- CEP19 (centrosomal protein 19)
- UNG (uracil DNA glycosylase)
- DOP1B (DOP1 leucine zipper like protein B)
- RUMY4 (RUMY family member 4)
- ADAP1 (ArfGAP with dual PH domains 1)
- SLC66A1 (solute carrier family 66 member 1)
- DCLRE1B (DNA cross-link repair 1B)
